negative regulation of epidermis development
Homo sapiens, Harmonizome dataset GO Biological Process Annotations

Any process that stops, prevents, or reduces the frequency, rate or extent of epidermis development. (Gene Ontology, GO_0045683)

Link: http://amigo.geneontology.org/amigo/term/GO:0045683
Set type: biological process
Association: gene-biological process associations from curated gene annotations
Measurement: association by literature curation

Genes (14):
CDH3, DLL1, EZH2, GDF3, GRHL2, HES1, HOXA7, MSX2, NGFR, REG3A, REG3G, SMO, SRSF6, TP63
